microRNA set: 5730455P16Rik
Species: Mus musculus
Database: miEAA, miRTarBase mature

microRNAs (17):
mmu-miR-129-2-3p, mmu-miR-34b-5p, mmu-miR-1896, mmu-miR-340-5p, mmu-miR-301b-3p, mmu-miR-3064-5p, mmu-miR-3470b, mmu-miR-686, mmu-miR-3087-3p, mmu-miR-129-5p, mmu-miR-3085-3p, mmu-miR-5101, mmu-miR-3967, mmu-miR-19b-3p, mmu-miR-129-1-3p, mmu-miR-5121, mmu-miR-669b-5p
